# Losartan Carboxaldehyde

Organism: Homo sapiens
Source: Probes & Drugs

Targets (3):
- GP6 (glycoprotein VI platelet): biochemical pActivity 4.79
- AGTR1 (angiotensin II receptor type 1): biochemical pActivity 7.7
- AGTR2 (angiotensin II receptor type 2): biochemical pActivity 7.7
